# FOSL2::JUND

Organism: Homo sapiens
Source: Harmonizome dataset JASPAR Predicted Human Transcription Factor Targets 2025
Set type: transcription factor
Association: target gene-transcription factor associations predicted using known transcription factor binding site motifs
Measurement: association by computational motif search

Genes (2500):
H4C15, GYG2, H2AC11, RUNDC3B, H3C7, AKR1C1, ZKSCAN3, PRR20E, NLRP4, FAM25G, GTF2IRD1, CABP5, PPP2R3B, VPS72, CRLF2, ADH7, SLC38A1, NDRG4, COPS5, IL9R, NLRP8, MMP12, MPZ, CHGA, SLC22A7,
OR14A2, TMEM247, OTUB2, DUSP12, DDX18, OPN1MW3, SFTPA2, PGAP1, KRTAP5-7, SLAMF9, SPX, OR10A6, CFAP73, FABP9, RELA, OR13C2, IQCF1, PCNX4, GAPDHS, NT5C1B-RDH14, ANGEL1, SLC35B3, NANOS3, ROPN1B, MRPL37,
RBPJ, WBP2NL, DNPEP, PLPP6, LBP, TCEAL7, SPATA31D4, SPATA31D3, XAGE1A, CRIPTO3, KLC3, ZNF185, ZNF24, ATAD1, FZR1, SYNE2, PXDNL, RNASE12, DHX34, RNASE7, CD22, ZBED1, DHRSX, IL17F, SLC22A10,
PADI1, CENPS-CORT, ASCL4, BPNT1, SERPINA9, ASDURF, CDCA4, PNKD, NME2, PCDHA5, ELOF1, CYP3A7-CYP3A51P, FMC1-LUC7L2, HLA-DQA1, EMC10, FPGT-TNNI3K, RFX1, NRXN1, SPAG4, ZNF547, GZMB, ZC2HC1B, SOCS4, GLT6D1, RBM3,
VASP, OR2T6, TMEM39A, GABARAPL1, RGPD1, FAM236C, STAM, EXOG, ANK2, SGK3, ZNF138, OR6K3, SMCO2, LPXN, PTRH2, CD180, IL31RA, ZNF22, GSTO2, NUP35, CSNK1G3, FGB, UBE2B, PMPCB, SMR3B,
SLMAP, TRIM6-TRIM34, RIMBP2, TMEM219, GLIS3, MFAP4, IL36G, RAD17, OTOL1, RNF148, TNFAIP6, GPR87, TMPRSS4, GPD2, ADRA1B, CAV2, BBC3, CARD16, SCG5, CSDE1, KCNA2, MGP, PP2D1, PRAMEF26, MX1,
ACR, KLKB1, CLCA2, COX8A, EMP1, IL36R, DIO2, TEX13D, BDNF, OR51E2, OR51C1, KRTAP6-1, NOL6, CXXC1, CTR9, DIDO1, PLAC8L1, CASP14, DKK4, BCL2A1, ROS1, SMIM20, OR10H4, IL33, BPY2B,
BPY2, DHDDS, SELENOP, RNASE1, RPUSD2, OR11H7, DEFB103A, PCDHA9, CABS1, RUNX2, ANKFN1, ZNF234, PDE4C, RBMS2, TNFSF13B, REP15, DNAH8, DEFB103B, OR13C5, OR1M1, SOD3, EDDM3B, PTTG2, GBP7, BBS2,
LIN28B, GAGE12B, USP25, LILRA6, HECA, RNF7, GPR3, OR7D2, TBC1D26, NLRP1, PDCD1LG2, TLR4, AKAP17A, RBM23, DGKB, PPP1R15A, ZXDB, N4BP3, BBOX1, TMIGD3, DISP1, SNAPC5, COX7B2, IBSP, SERPINA2,
IPO5, AMOTL1, RNF212B, PRSS23, PFKFB2, LRRC74A, ZC3H3, COLEC10, CDC73, MOGAT1, CYB5R2, KRTAP9-2, ZNG1F, PRAMEF11, GIMAP1, GIMAP1-GIMAP5, MIURF, SSU72L2, SSU72L1, SSU72L4, CEP95, TSPYL6, PI15, OR6K6, C1D,
ACTBL2, PPM1B, FHL5, KRTAP2-3, MYH15, IL3RA, LMTK2, EPAS1, CD163L1, DNAJC10, RHOJ, MICALL1, SSBP1, CHD1L, SLC41A3, SPDYE8, POLR1B, SPDYE1, LRRC28, CYB5B, ARSG, KLF9, ISCA1, SPACA4, GABPB2,
TMEM150B, TMEM209, ZNF548, CTAGE8, SH3GL2, DCUN1D1, FETUB, OR4F15, TRAPPC8, SCGB1D4, DUSP28, TAF11L11, MAPRE1, KRTAP4-8, MUL1, OR4M2B, CSAG1, ALKBH7, KRT17, APEX1, PBX1, KLF18, RAB2B, VTA1, SCYGR2,
CDKL3, TAFA2, ASMT, CEP295NL, SLC15A5, N4BP1, GCC1, HERC6, UFC1, CYTH4, RGS2, VWA3A, OR52B2, CD200R1, MRPS16, ERCC1, CAPN2, TOX4, ARSH, CHMP5, CSF1, NAB1, TAS2R4, TSSK1B, ANKRD20A1,
SPACA7, GNRH1, IQCF5, UBAP1L, BCS1L, AGAP4, TINAG, SPDYE2, DYNLT3, PSMA6, SMARCAL1, IL20, POTEF, CADPS, PYDC5, CLK4, SERPINA6, HPCA, LRRC2, PRPS1L1, EFCAB13, IL15, ATF7IP2, RNF11, MMACHC,
ETDB, SYT14, OR10R2, SCARA5, CYLC2, ACVRL1, TRIM40, VKORC1L1, TFEC, GIPC3, SLFN14, GTF2E2, SRFBP1, GCLC, MICAL2, KRTAP9-9, SPATA19, FOXK2, LRRC53, PPIAL4E, SPDYE2B, ATP10B, NTNG2, NBPF19, C2CD5,
NPRL2, NRBP1, LHFPL2, PCDHGC5, IL3, OTULIN-DT, FUT2, GBP5, LORICRIN, IGF1, IL1A, BCO1, PSMD12, HBG2, KRTAP19-8, SLC6A18, CLEC1B, FRMPD2, CHURC1-FNTB, MPP7, RPS27, KIF3B, TAAR9, P2RX3, THUMPD3,
SRGAP2, UBE2NL, RNF141, FCGR1A, EIF5AL1, RAB11A, TNFSF8, CDSN, SH2D1B, EID3, PRPF19, IARS1, ODAPH, SOAT2, TNS4, SPAG5, CNDP2, LETM2, BAAT, CD68, LY6G6F, ZNF506, OR5AS1, PLCG2, FCRLB,
CIITA, TMEM67, C1QTNF1, LINC02268, HLA-DQB2, MRLN, IL26, RNGTT, OR52A5, KRTAP21-2, TREM1, LGALS3, KRTAP9-1, IFT88, MAPRE2, OR5AK2, PTGDR, TAS2R1, SPINT4, ZNF891, ZNF10, ZSCAN9, LIPH, OR12D1, PATE3,
THSD4, A4GNT, RNF185, ODAM, MGAM, GARIN1A, GPR15LG, ZNF627, ZNF479, ABCA13, TRIM51G, SPDYE18, ANXA10, TNFSF14, OR4D9, RIMKLB, DEFB116, CD300E, MAPK13, CLEC6A, MEPE, PLAAT1, SPEM2, CHAMP1, OR10A4,
UGT1A10, VGLL4, BBX, VEPH1, TMA7B, RGS18, OR5K4, SLC10A2, ZNF567, RASSF8, IFNK, OR4D10, GARIN5A, MBOAT4, H3C13, POT1, ELOVL5, SRRM5, CSF1R, TMEM144, ZNF562, PINX1, COLGALT1, MAGOHB, CHCHD2,
ACOX3, RND3, ADNP2, RNF138, WSB1, P2RX7, ABCC2, ENTHD1, YTHDC2, ARL14EPL, TRMT10A, CREB3L4, ASB15, SIRT4, PEF1, OGT, POGLUT1, DST, RNF182, LRRC8C-DT, HPS5, ATP7A, PGK1, SLC19A1, SLC38A3,
HTR3A, NUF2, UGT2B15, TEDDM1, FANCD2, SULT1C4, PCED1B, LELP1, PCNP, FKBP2, ZNF713, STMN4, ZNF146, OR10K1, ITPKC, SPATA31H1, TSC1, HADH, ZNF630, HTATIP2, SYNGAP1, UBE2E3, OR56A5, ADIPOR2, AIG1,
TIPRL, BTNL2, PRAMEF6, AVEN, PRPF38B, ICA1, TECPR2, CINP, LTN1, KRTAP21-3, CFH, ZC3HAV1, PCDHB15, TAC1, CACNA1D, CENPW, CCDC70, OR10H3, KRTAP6-3, TAGLN2, ZFP91, TM9SF4, CNN1, NOLC1, ANKRD22,
OR51A2, GALP, LENG8, SCIMP, CASP1, NEU2, FXYD2, KCTD18, TBC1D3G, OR5AN1, MAGEB2, BPY2C, TPRX2, NPIPA5, UGT2B28, MAGEA3, CDC42SE1, CAPZA3, PLCZ1, CNOT6, PIGA, DUT-AS1, MRPL55, UBC, DDX42,
KIFAP3, ARHGAP33, MAGEB5, CDK5RAP3, SPINK6, MRGPRX2, BDKRB1, SRPX2, GPR42, SYNPO2L, SLC35C1, ZNF679, NOX3, NMBR, CASD1, OSGEP, KIF5A, GUCA1C, DRAXIN, SOFU1, KRTAP4-5, XPOT, MCM10, MMP7, PAEP,
OR2B3, SYS1, ETV2, FSTL5, DHX40, PVRIG, DPP6, PPIP5K2, TUBB3, RPRD1A, TAS2R39, PRR5L, RGL4, SLC61A1, SNX15, DAW1, PRAMEF4, OR51Q1, SIAH1, PIK3CG, VIT, YTHDF3, YIPF1, IFNA6, SPATA7,
OR4K15, MOSPD3, MRPL13, TTK, KRTAP12-2, UTS2, ZNF473, FAM90A1, LRRN4CL, VSIG2, NPM1, LGALS9C, MAGEA12, AADACL3, TEX50, CLDN2, GOLGA8B, OR11H1, OR11H12, ACSF3, RFC3, NOL10, MSR1, IAPP, RBAK-RBAKDN,
TOM1L1, LONP1, TINAGL1, AKAP4, SIRT2, KRTAP10-11, TGFBR1, OR10X1, MARCHF2, SPATA31D1, PHF14, CYLC1, ZNF226, FAM170A, FCMR, TOMM34, NUP107, OR10G7, CAMKK1, GDNF, SIDT1, BPIFA3, ITIH2, CYP2A6, BMP10,
COPS3, MAGEA6, HSFY1, TAL2, SNAP47, TMEM92, FBXW8, KRTAP9-8, ADCYAP1, DPEP1, MRPS35, LYZL4, MAGEL2, NLRC4, CECR2, TRMT9B, SNRNP200, ANKRD37, TMEM156, MAP4K2, DMTF1, GPAT2, ECM1, PPIAL4H, KPRP,
KRTAP19-1, GABRR3, KRT31, SLF2, TAS2R42, TEX35, PCDHGA11, BTNL3, FBF1, SLC2A9, ABCC1, SMPD1, TBATA, EID2B, GPHRA, FMO5, SYDE1, TRIM49, H2BC15, OPN4, CLTC, CD84, AREG, TMEM39B, SLC22A14,
ZBED3, TBL1XR1, MROH7, HTR3E, SCGB2A2, DDHD2, MAGEB6B, POLR2M, LZTS1, BAZ2A, BTBD19, TRAF1, CDH19, NPRL3, PTHLH, MYH10, NINJ2, MAGEA2B, NANOS2, NLRP11, GALNT5, SCYGR10, OR6S1, TRIM26, OVCH2,
LOC100996750, SLC25A41, ZNF830, PRAMEF20, OR2T5, ATP13A3, SNX29, NPIPB2, RBM22, SPANXN1, SUPV3L1, ZNHIT1, CLCF1, LGI1, SPNS1, SPAM1, OR5T3, GABRR2, IRGC, ZNF765, PRAMEF8, TMPRSS15, CLEC3A, NDUFB7, XAGE5,
NDUFB4, SLC25A23, TAF11L7, FUT5, CRB3, TDRD3, HTR3D, PSMB11, IL32, PACRG, CCL5, PLIN2, ANTXRL, OR4C46, TMPRSS11F, VN1R2, DPY30, SETD7, AGXT2, MRPS23, FER1L6, SNTN, NAT8, CLDN18, SLC10A3,
OOSP4A, DCAF11, OR8J1, TTC23, PVALB, RPAP3, PRDM9, CLEC4E, PPM1A, HGD, MS4A5, ERI1, KRTAP9-3, ARMCX5-GPRASP2, ZNF217, RPS4Y2, ZNF581, ZNF580, IQCJ-SCHIP1, GSG1, SEC24D, EFCAB3, IL21R, TEX264, MAGEB6,
VEGFD, SLC22A2, OR2I1, COQ4, OR4D1, DTD1, APOD, GP6, NPIPA2, PRAMEF9, MAP1LC3A, REG3A, DCBLD1, SLTM, ZNF485, KRTAP6-2, HLA-G, PSMA7, CDH15, PRAMEF10, MRC1, TTC24, BIN3, MLLT11, SULT4A1,
ZNF674, SPANXD, ULBP3, ABCB4, GOLGA8Q, C1QTNF2, CFHR4, ZNF510, OSGIN2, SP2, TAS2R41, HINT3, TEX36, ACKR4, TNIP1, CXCL10, SPATA31G1, METTL13, CKS1B, SHC1, PROCR, OR52I2, EREG, FAM110A, NMRK2,
DNAI7, NXF1, OR1J1, STAP1, PRNP, PRAMEF15, SUV39H1, IL24, MMP25, LY6E, TMPRSS11D, GIMAP6, SPSB2, KCTD11, ARHGAP19, ZNF705A, PI3, DNM3, GATC, BTBD16, SIRPB1, OR9H1, OR2J3, SLCO2B1, HBE1,
OR51B5, TMEM81, DOT1L, LILRB4, AGAP6, RPL17-C18orf32, DCTN4, OSBP2, TMEM265, TIMM50, PSMD11, FASLG, TSPAN6, MUC22, SFRP4, LMOD2, GPR160, GPR149, PDE8B, ATP2C1, UQCC2, CPA4, SSX1, NPPC, ACTN2,
COL10A1, METTL14, TPSB2, SAP30, ARHGAP9, MDFI, OPN3, ZFAND3, CD36, OR7C2, TRAPPC3L, ZNF197, FGF7, CLEC7A, SIK2, SNX27, WDR26, ANKS4B, CCDC172, OR4K14, DMD, LOXL2, VPS13A, LY96, OARD1,
PBDC1, ODF2, SLC26A7, KRTAP9-6, CEACAM1, LGMN, SPAG11B, TIMM10, ANKRD42, CLEC2A, SRI, TTC12, APOH, F12, DEFB129, CORO7-PAM16, PLA2G4B, LIMK1, VN1R5, WDR13, OR52D1, EMCN, IL22RA2, OR8D4, HLA-DOB,
RPL3L, OR6P1, DENND6A, VPS25, SNORC, GATB, SGSM1, OR52J3, PAFAH2, KRTAP5-4, CRHBP, AMPD2, KRTAP2-2, GREB1, RERGL, BRIP1, TPST1, NEU4, LILRB1, IL38, ZNF714, AADACL2, VXN, SNRNP35, KRTAP10-7,
IMPACT, BCO2, SRP72, RAP1B, SLC25A21, PSORS1C1, LIPN, DUSP13B, IGFLR1, NBDY, OR4F6, ENAM, DEPTOR, TAAR1, LUZP1, MTNR1B, PNPLA8, SEPTIN14, CCL15, GSTK1, LY6G6F-LY6G6D, OSTN, EPHB3, DDI2, ANKRD42-DT,
DEFA4, DDO, OR1K1, DCAF8L2, ERVV-2, FOLR2, GKN1, ARL4D, SPMIP10, NOX5, ZAN, OR5B2, IRF5, PAAF1, OTOA, EHF, TBC1D21, IL23A, GDAP1L1, EPX, MRO, GMNC, KLK10, RHOBTB2, PMEL,
SFI1, TAF1L, METAP2, TRIM22, SNRPA, OR11H6, TNFAIP2, OSBPL10, GPR150, OR13C9, TIPARP, CRTAM, SLC28A2, MPP2, LMNB2, ATP6AP2, CATSPERT, OR2G2, ZFP37, TMPRSS7, CCDC183, DNASE1L3, OR6F1, ZNF358, CST1,
STON1-GTF2A1L, ZNF559, KLRC3, RASSF6, AGXT, VAMP4, UTP3, FARP1, CACHD1, KRT13, CLDN25, DNAJC5, CD163, BEST4, YJU2B, RNF223, OSBPL6, KAT8, KCNJ6, GREM1, FMO3, NAPG, OR51F2, USP17L10, RAB19,
BPIFA1, TTR, SCGB2A1, KIR2DL4, SPTLC3, GUCY1A1, FMO1, APOC3, PLEKHM3, MYH16, PTPN6, CPLX2, OR13D1, OR5T1, CYP27A1, MCAT, LRRTM3, SLC25A12, METAP1D, MRAP2, ABRACL, C4BPB, GRAMD2B, ARSF, P4HA3,
CD80, FBXO28, ATP9B, PKN1, RNF44, ZBTB21, PDE7A, CCM2, ACAD9, NRBF2, SARAF, PPP1R2C, CCL8, SPATA24, ARL17B, HAUS5, SLC41A2, MMAB, MVK, AHCYL1, RSL24D1, OR6A2, ZNF184, IRGQ, CSNK1G2,
FAM187B, RIPK1, CHEK2, HSFX2, CDC5L, MTHFSD, ISX, MOV10L1, MTTP, DXO, CFAP44, IZUMO1, CPNE8, JOSD1, MAFG, DYNLT4, NEK1, QRSL1, RTN4IP1, GTF2H1, PRC1, IGFL1, SLC9B1, LGR5, NME1-NME2,
MGLL, FOSB, RAB30, INTS7, DTL, SLC25A37, CCDC121, C3AR1, NME1, MORN3, CCRL2, CLCN3, ACTL7B, CST9L, UBQLN3, STK38L, OR4F17, CCN4, THAP3, WDR12, NBEAL1, FMR1NB, ZFHX3, WDR37, UBXN10,
CPM, RAB43, ZNF512, SOAT1, LGALS7B, POLG2, SLC25A36, SEPTIN7, MED30, RANBP6, CIMIP7, TCEANC, PRRG4, ARSI, STEAP1B, ZNF623, RABIF, ITFG2, TGIF1, ENKUR, ANAPC16, BIRC2, FPR2, METTL1, DESI2,
DCSTAMP, DOP1B, REG1A, KLHL41, ADCK5, OR2L3, ACP2, MS4A4E, SSU72, USP8, SIGLEC7, OR4N4, OR4N4C, CBY2, DNAH1, TXN2, PTPRA, TRIB1, NAALAD2, PNN, CEP164, ZFYVE26, NREP, CST8, KBTBD8,
FMO4, ITGB1, METTL22, SPRR3, LDHA, TM2D1, PSKH1, WBP11, KRTAP10-12, UGT2B10, ZNF511, PDE7B, CCDC198, GPX8, TEX44, IL19, HKDC1, PMCH, CXCL17, NABP1, APPL2, ABCG1, LCA5, TUBA3C, IFIT1B,
UBA5, SPINK7, PRKCB, MPIG6B, NOC3L, UBAP1, ATAT1, CHMP4B, TEKT5, SKOR2, SEC24C, SOCS5, ZAR1L, ADAMTS13, FGF13, SLC38A8, CHEK1, ATAD3A, LYRM9, ZDBF2, PXYLP1, SCOC, AMZ1, CCL4L2, COA6,
UTY, OR4K5, FSHB, SBSN, DGUOK, DCDC2B, WDR70, TMSB4X, SAXO5, KRTAP4-11, SLU7, ABCA12, MKRN2OS, FAM216B, BPIFC, CCDC148, NTS, ASB9, SPATA2, SYP, GALNT11, EQTN, EDC3, IGFBP2, NUP133,
RHAG, CCDC152, SPRR1A, TRIM69, GALR3, H2BC5, TSLP, CBLL1, STARD3NL, FAM110B, TH, NTRK1, PMS1, ORMDL1, MYOCOS, CPB2, PNPLA4, PPIAL4G, FUCA2, MRPL45, PLG, KLHL8, SLC46A1, SPRR2D, VAPB,
REG4, DYM, IL10RA, RIOK1, SPDL1, RTCB, MUC3B, GZMM, PIWIL3, LGALS12, MCM7, TMCO2, NUCKS1, PTMS, TNFSF11, SELENOK, VAMP7, BET1, LAG3, CEP85L, TRAPPC6A, LNC-LBCS, DEPDC1, PKIB, SERINC1,
OR56B1, BRCA2, HAPLN1, AKAP12, AASDHPPT, CCDC149, FRMD4A, NKIRAS1, KRTAP19-4, PDHA1, F2RL2, NDUFA6, OR5D14, TRMU, MAP1LC3C, RARB, RLF, EEF1AKMT3, NR1I3, CEACAM21, DUSP14, SEPTIN2, GLYAT, FGL2, TM4SF19,
TTBK1, ADAMDEC1, FLACC1, ODF1, LYST, MEX3C, LYSMD3, IYD, PATJ, UGT3A1, ZFAND2B, KRTAP19-5, PRR23D2, UBE2V1, FKBP15, WNT16, GIN1, SLC36A2, CHRNB3, PORCN, WFDC11, OR2B11, BTBD9, ZNF606-AS1, INO80B,
CCNB1IP1, PANX3, LCNL1, EMC4, CDRT4, WASHC2A, WASHC2C, FAM209B, CHST7, MOCS2, REELD1, PTH1R, ECH1, CDC42EP1, CCDC200, STRA6, UHRF1, ARRDC5, EIF1B, MTMR9, TCL1A, NLRP2B, REXO2, OR13A1, DNALI1,
OTUD6B, MAP9, SLC28A1, HABP2, SLC35G1, BCAS2, CROCC, SMIM31, VWA5A, ZNF675, VAC14, SLC2A14, SNPH, SPAG1, BLOC1S3, CD109, HNRNPCL4, SNRPE, TNFRSF11B, EXOSC3, ADGRG3, ATPAF2, UGT1A8, GARIN1B, CAMK4,
EYA1, FGFBP2, NPEPPS, OR2AG2, BAZ2B, NOL12, CRK, ZNF429, TMEM260, MSANTD3, MPV17, CLDN14, LYPD6B, NRN1, TAF10, SPTBN5, VPS11, LCE7A, ZC3H11C, PI16, GGA2, OR4C6, ANKRD61, H3-3B, SCRG1,
SHQ1, KRTAP19-3, FLG, LMBR1L, SRD5A3, KRTAP20-4, SPATC1, CCL20, SLCO1B3, SNTB1, RNPEPL1, CBR3, RTF1, BSND, CCDC73, SLC35G2, MOGAT3, OR5W2, GPR107, LRRC43, CUZD1, LPL, UGT2B11, CASR, CPXM2,
NSUN7, LCE3B, OR2C3, TRUB2, ZNF212, SPACA5, TRIM15, ZNF175, TMSB15C, PLEKHF2, UBLCP1, HS3ST2, IREB2, WASH8P, APBB3, SLC35A4, ATG101, NDUFA7, GTF2H2C, DRC8, CTSW, H1-7, PTOV1, APOBEC2, ASAH2,
KIRREL2, LOC102724652, SLC9A8, CDK16, KLC1, DYNLL2, ERMP1, MCL1, FHAD1, GPRIN1, CFAP210, KRTAP4-9, UTP23, TRIM49D2, SLC23A1, DUSP22, F11R, TCF7L2, MRPL40, DENND1C, CRNKL1, ADIG, LTV1, SLC36A3, CBLN2,
ZNF705B, CAPZA2, FOXA1, HILPDA, SLC47A1, RBM25, IFITM10, OR9I1, AMIGO2, RPL39L, HHIPL2, NAA15, OR13F1, FAM81B, FLYWCH1, PECAM1, ARHGEF9, ELANE, SLC44A5, TNMD, LEMD3, STT3A, IL2RB, ZNF613, FCRL6,
ZNF845, OR1S2, ASB17, FAR1, SCPEP1, SULT1A2, DLC1, PCDHGB4, RRN3, HSPB3, TRIM23, CFAP65, OR52E4, KRR1, REM1, RO60, ACRV1, ATP6V1C2, UBASH3A, ZNF705G, TRIM5, OR56A3, SIGLEC11, INTS8, PRPF18,
PNLIPRP3, IFI44, P2RY12, TRPV3, MTCL3, NAPEPLD, IL10, RANBP3L, SNAP25, MYZAP, ARF4, ETFRF1, MEIOSIN, CYSRT1, H3-5, BABAM2, OR9A4, SLC35B4, ZNF460, HMGCLL1, EZHIP, AZIN1, KRT28, MMP1, SIRPA,
TRIAP1, IQCJ, SMOX, ZNF41, SH2D2A, MARVELD1, COL26A1, NUDT15, SUCLA2, MAGEA4, CSRNP3, CHI3L1, TALDO1, ZNF721, SCCPDH, ZCCHC7, TDRD15, CXCL11, ANXA8L1, DEDD2, MAGIX, TAC3, HLA-A, LTA, CEACAM16,
RAB40C, SELENOF, CHRM5, GHITM, LYPD1, RBSN, DNAJC18, TMEM233, OR1S1, SFTPB, XAF1, LHFPL5, ADAM18, CATSPER1, LRRCC1, REG3G, KRTAP9-7, PSAPL1, VPS33A, CAPN7, P2RY8, LRTM3, CDC20B, HSD17B1, DNAJC12,
GPR141, HFE, TMEM8B, DTNA, RNF112, STRADB, PTS, MTMR11, IL36B, ENTPD4, TRIM61, SUPT3H, TNKS2, DAB2, TMC1, PPP2CB, CES5A, DRC11L, TMEM102, PRKCSH, SMIM5, ST18, CCL22, LGALS14, ZNF84,
ABHD6, PSMC2, TMPRSS2, CCAR1, ATG13, HAUS4, CASP12, GJA1, UNC45B, CLSTN1, PILRA, KRTAP9-4, KRT32, OSBPL2, SERPINA7, CEP41, CHRNA6, RAET1E, MFAP2, CA3, SLC16A9, MYT1L, WNT1, ZNF764, PCCB,
CCDC160, OR4L1, CX3CR1, UBE4A, OR1A1, PCM1, ING3, ZNF678, STS, ASTL, OR13H1, ITPR3, MGMT, FUBP3, PRDX5, OR5T2, PLOD1, GOLGA1, TFG, FREY1, ZNF69, WDR18, THOC6, UBE2U, IRAK3,
IL22, DMRTA1, CDH10, FAM107B, KRTAP5-10, KRTAP12-1, MAFF, INHBE, APOA5, TMPRSS11B, OR6C3, MPP4, OR2M3, PRMT9, GJC3, CD300LB, MS4A7, MS4A14, CD70, CTAGE9, CTAGE6, CYP2S1, AHRR, TRAK2, RNF224,
LMOD3, STK25, OR2G3, OR2B6, MRPL33, FICD, KRTAP4-2, SULT1A1, RAB10, PGPEP1L, SLC35B1, CLCN5, TTC21B, THEMIS2, MYD88, PELI2, MDFIC, RGS21, HSFX3, OR2Y1, TAS2R13, HYAL4, POLR2J3, AFF1, SCLT1,
GPSM2, PAPPA2, MUC1, HTN3, SPART, ATN1, OR6C76, ACSS2, GORASP1, RNF151, DCAF15, WDPCP, PSMB4, PPFIA1, HDHD2, ZNF268, SLC17A2, ACMSD, KLRC4-KLRK1, SART3, AQP2, CNPY3, OR5BS1, CDK15, ZWINT,
NPS, NSUN3, DHFR2, OR1L3, XPNPEP2, PLCD4, MAGEA8, OR1B1, NUP155, BANP, N4BP2L1, LIMS1, ZNF614, SULT2A1, TAS2R10, OR52N4, OR8B4, DAPK2, MAPK8IP1, CHIA, AKR1C2, TRPC1, C4BPA, GYPC, MAP7D1,
CNRIP1, ABLIM3, CYP2D7, NACA2, NCKAP1L, ELK4, KCNJ2, C1QTNF9, SASH1, OR4D11, MGAT5B, OR13J1, NUMB, TRIM75, URM1, PQBP1, SLC16A1, RTF2, ABLIM1, CMPK1, OR8D2, PPP2R2B, SERPINH1, SNX20, SIGLEC9,
FGF1, ABHD16A, FAM186A, BMP6, TOM1, WHR1, TARP, VBP1, LCE2A, VIL1, BEX2, NUP214, ZNF771, CALCB, RPL22L1, SKA1, CABLES1, SEMA4B, DEFB136, UBE3C, BAX, PFKM, FAM241B, DCAF4L2, ACBD6,
OR5AR1, SCML1, UVSSA, SLC2A3, NOX1, EIF4B, OCM2, TECTB, UBXN4, CPA6, SERTM1, OR5D16, CFAP107, GLIPR1, IGFL3, TGM7, SEMG2, AMPD3, FGF23, ATP10A, CDYL, TACC2, HMGXB3, GNAS, CKLF,
TK2, VTCN1, CELA3A, THAP5, RAG2, MAJIN, TMEM252, ZG16, BUB1B-PAK6, OR9Q2, HMHB1, PLEKHG7, TAGLN3, SCTR, MAGEB3, GTPBP1, BLOC1S2, MBD3L5, PRX, UGT2A1, BPIFA2, NELL2, COL6A3, TIMP1, MYOZ3,
DACT1, ACP3, PAFAH1B1, SLC71A2, FMN2, TGM3, OR51G2, TOMM40, AKAP14, NQO2, FABP3, KGD4, SIRPG, OR4C12, SETSIP, COA4, OR9K2, LRRC37A2, SERPINB5, KRTAP22-2, OOSP2, S1PR4, AFG3L2, FMNL1, XAGE2,
PIK3R6, GYPE, PLB1, IQCF2, GOLGA8T, GOLGA8N, GOLGA8H, GOLGA8J, DNAJB2, SLAMF7, SPANXB1, RASSF4, MIOS, GRAMD1C, SLC25A48, AURKC, TMEM52B, COLEC12, TMPRSS11E, SEPHS2, GDPD2, TAC4, CTSH, ZNF345, C1QTNF5,
MRGPRX1, PLPBP, MYSM1, PTP4A1, KLHL5, SLC6A4, HOOK2, CCDC187, FCRLA, FRMD1, AP3S1, CELF5, SWT1, MMP3, SPMIP11, ENTREP1, OXCT2, CHIC1, TMEM42, GPX4, IFNA13, LCOR, SPRR1B, ST3GAL4, APOBEC3C,
ZNF596, OR8K3, MT1HL1, RRAS2, OR6N1, SAA2, ANXA2, POU5F1B, PRPF4, CDC26, APBA2, TEP1, PRKAR1A, GID8, CCDC91, SLC35F2, RAB39A, TOB1, DRD2, TAFAZZIN, ABRAXAS2, OR4Q2, ZNF383, ZNF585B, GSTA5,
TMPRSS11A, PCDHGA4, GNA15, ZNF486, HSD17B13, RPS24, MOB1B, MAGEB1, MMP2, ABCB11, NAPSA, FAM184B, INSIG1, SLC25A15, TAF9, AK6, TRPC6, NPNT, IGSF23, CLEC5A, MAST2, GALNT9, TMUB2, TRIB3, LUM,
TAFA4, TCHHL1, SLC22A9, WDR90, OMD, KRTAP5-2, MAGEB18, XKR8, ANXA9, TRIM13, FDCSP, LRIG3, GZMA, FCRL4, MAP3K4, PCYT1B, IFI27L2, OR2F2, SLC5A2, NFAT5, ZBTB10, CES4A, CR2, RNASEH2A, GML,
ANKDD1B, APOL6, RFX3, DEFB130A, DEFB130B, SAMD9L, UGT1A7, ARMC12, CYB561D2, CHCT1, SLITRK5, OR10G8, PSMD6, RAB33B, USH1C, CDK7, HINT1, PINLYP, HPX, PSMD14, NFIA, GNE, CLIC5, MLPH, TES,
ORC3, TIGD6, NCAN, TAF11L3, GSTM4, NUDT19, SRARP, IFITM2, RAB40A, COPS2, CALU, CEMIP2, CSF2RA, SV2B, ZNF3, SCAMP3, KCNF1, SYT12, ANGPT1, BCR, DEFB108B, TMEM244, ERICH3, HSFX1, ERP29,
WTAP, VWA2, CLEC18B, HLA-B, MYRFL, ZNF559-ZNF177, SULT1E1, PRDX2, THSD8, METTL16, MYO1H, ZNF831, PABPN1, BZW2, ADAM28, GNG10, FBXO8, EPC2, CELA1, MYO3B, OR4S2, OR4C13, DCTN6, KRTAP22-1, OR10AC1,
PARM1, STK4, SPPL2C, IMMT, OR5P2, LMAN2, ZNF83, FYCO1, SELE, GABRA2, GABRB2, SCART1, CLDN12, SNRPC, SLC10A4, TCEAL4, LCP2, CYGB, SLC45A2, ATP6V1G3, LIPI, CD47, CASP4, SERP1, ANKHD1-EIF4EBP3,
RAPGEF6, OR8S1, XYLB, FAM181A, GSDMB, ADH1C, HSPB7, PZP, ELMO2, DLGAP3, SLC20A1, MYADML2, ZNF302, SCGB2B2, ADGRE2, OR2T10, CD1B, CFHR5, ZNF350, KRTAP20-1, SEPTIN9, CTCF, COX7A2, TCOF1, CALHM4,
TRPV1, RNASE6, CEP44, RPH3A, RAD51D, FNDC8, SPACA3, ASB16, SLC10A5, MBL2, MRGPRX4, OR8J3, GPN2, TMC3, RBM33-DT, MATN1, KLHDC8B, DTX2, XCL1, RHOBTB3, KRT79, TAF11L14, PLD3, PCDHB7, BUB1,
CCR6, AQP9, SPANXA2, ZIM3, TAS2R60, SPDYE16, RGSL1, PRR32, UGT2B4, TNFSF15, FGFBP1, ASB2, GNPAT, FSAF1, CACYBP, CD226, SLC6A17, UGT2B7, SYK, ZNF774, CMC4, ADGRL2, SLAMF8, TRIM56, SULT1A4,
INSL4, TAMALIN, RHOD, RPS27L, ALAS2, HCLS1, ZBBX, CLCA4, LASP1NB, SLC22A16, TNF, SPZ1, EVI2B, CEACAM8, SEC14L6, SLC46A3, GFM2, NIPA1, CRNN, ST6GAL1, PSMC1, MIPEP, RBM34, CCDC159, RPL10L,
LLPH, ZNF536, OR4N5, IL34, GBP6, EPHA3, TMEM91, DEFB104B, SHBG, KRT40, SF3B6, RUNX1, MRAP, JCHAIN, DNAJB6, HAL, MATN3, CHRNB1, SLC22A13, FOXR2, MMRN2, GPRC5D, USP50, MYLK, OR5A1,
TCHH, DEUP1, RAP2C, FXYD1, DEFB125, GYS2, TREML4, ZNF783, OR51B2, S100A2, LGSN, NDUFA5, SH3D19, CENPI, OR1E1, LY9, TINCR, ZFHX4, PSMB5, AGO3, ASCC1, APCS, ARL14, ERCC6L2, OR14I1,
SPATA31F1, APH1B, VSX2, OR11H4, ARL8B, VPS41, SLC22A12, SLC16A7, PMP2, OR4A16, KBTBD12, SCYGR7, CENATAC, AP2B1, MPEG1, PAPPA, SEMA6D, QSOX1, BCL2L15, TCEAL2, OR1A2, SH3RF2, GON4L, DOP1A, ING4,
EIPR1, MMEL1, USP30, ARHGEF26, HTR2C, CCDC80, CRYGS, PDIK1L, PGC, PLOD3, TCN1, LRRIQ3, FPGT, RINL, TRIM77, LRP5, HNRNPA1L3, VCX, EPGN, EIF1AX, GRM1, SLC52A3, FFAR1, SETD4, EXOC1,
LMO7, ZNF367, DUSP8, ESYT2, ISG15, DDX10, ARG2, TEAD1, CLSTN2, ANAPC10, FAHD2B, RRP1B, ZC3H4, IRF2-DT, TBC1D25, ABCE1, NSMF, WFDC3, DNTTIP1, STX12, OR2M5, RALGAPA1, DDX51, NOC4L, OR51T1,
CMIP, ARIH1, OTUD7A, RHOQ, RAB11FIP3, RAD23A, RNF166, CTU2, VPS37B, NEDD1, CIC, PURB, AASDH, WASF2, CCL4, RBM42, H2AB2, TGIF2LY, TGIF2LX, DUSP16, OGDH, BEND6, UGGT2, FAM151A, FFAR3

Link: https://jaspar.elixir.no/matrix/MA1145.2
